# desmosome disassembly

Organism: Bos taurus
Source: Gene Ontology annotations
Aspect: biological process
Evidence codes: IEA electronic annotation

The controlled breakdown of a desmosome. A desmosome is a patch-like intercellular junction found in vertebrate tissues, consisting of parallel zones of two cell membranes, separated by an space of 25-35 nm, and having dense fibrillar plaques in the subjacent cytoplasm.

Genes annotated directly (1):
- SNAI2 (snail family transcriptional repressor 2): involved in, IEA

Identifier: GO:0035921
Synonyms: desmosome dissociation
Parent terms: is a desmosome organization; is a cell-cell junction disassembly
